Organism: Canis lupus familiaris
Source: Gene Ontology annotations
Aspect: biological process
Evidence codes: IEA electronic annotation

Genes annotated directly (1):
- CITED1 (Cbp/p300 interacting transactivator with Glu/Asp rich carboxy-terminal domain 1): involved in, IEA

Further genes annotated to more specific terms (1):
SBNO2

GO term: response to interleukin-11
Any process that results in a change in state or activity of a cell or an organism (in terms of movement, secretion, enzyme production, gene expression, etc.) as a result of an interleukin-11 stimulus.
Identifier: GO:0071105
Synonyms: response to IL-11
Parent terms: is a response to cytokine
Child terms with annotated genes: cellular response to interleukin-11 (1)
